Organism: Homo sapiens
Source: Enrichr library PFOCR Pathways 2023
Set type: genes read from a pathway figure of a published paper
Resource: https://pfocr.wikipathways.org/

Genes (9):
PRKCZ, IRAK1, FOS, MYD88, TRAF6, TLR2, STAT3, CCL20, TIRAP

Gene list: PMC3770492 F2
Study: PMC3770492
